Skin - Not Sun Exposed (Suprapubic) Male 70-79
Homo sapiens, Enrichr library GTEx Tissues V8 2023

Set type: genes expressed above or below average in a tissue or tissue sample
Resource: https://gtexportal.org/home/

Up-regulated or higher (100):
NXPH4 FZD10 IRX5 SPTSSB CA6 ADGRF2P NECTIN4 PNPLA5 GPNMB KRT77 TP63 HS3ST6 TFAP2C TNS4 SACK1B LAMTOR4 SP6 DSC3 KLF4 EFNA4 EXPH5 IGFL2 GATA3 TMEM254 KRT35
ANXA8L1 CST6 RAB7B KRT10 LYPD6B DEGS1 KLC3 KRT14 LY6G6D CARD18 PERP COL17A1 CLDN1 HOXC13 ELOVL3 KRTDAP HELT AWAT2 KRT5 IRX4 IL20RA KRTAP11-1 EFNA3 LGALS7B CAPNS2
ASCL2 KRT79 GAL3ST4 RNF39 NR1D1 KCNK7 COL7A1 SLC39A2 OTOP1 BICD2 SRD5A1 TNFRSF19 KRT17 ARHGEF19 KRT75 RASSF10 DLX4 IGFL3 PNLIPRP3 TCHH TFAP2A DNASE1L2 KRT85 KRT71 POU2F3
HES1 SPINT3 HSD3B1 WNT3 ATP6V1B1 KRT31 IRF6 KREMEN2 ACSM6 KRT27 TMEM45A TCHHL1 IRX2 OR5P3 KLK14 PM20D1 DLX3 CCL27 KRT1 FOXN1 EDN2 IRX3 LAMB4 LIPK DAPL1
